Organism: Macaca mulatta
Source: Gene Ontology annotations
Aspect: biological process
Evidence codes: IBA biological aspect of ancestor; IEA electronic annotation

Genes annotated directly (1):
- FDFT1 (farnesyl-diphosphate farnesyltransferase 1): involved in, IEA; IBA

Further genes annotated to more specific terms (3):
PLPP6 A0A1D5QBT1 FDPS

GO term: farnesyl diphosphate metabolic process
The chemical reactions and pathways involving farnesyl diphosphate, an intermediate in carotenoid, sesquiterpene, squalene and sterol biosynthesis, as well as a substrate in protein farnesylation.
Identifier: GO:0045338
Synonyms: farnesyl diphosphate metabolism
Parent terms: is a phospholipid metabolic process; is a terpenoid metabolic process
Child terms with annotated genes: trans, trans-farnesyl diphosphate biosynthetic process (2); farnesyl diphosphate catabolic process (1)
